positive regulation of protein linear polyubiquitination
Gallus gallus, Gene Ontology annotations

Any process that activates or increases the frequency, rate or extent of protein linear polyubiquitination.

Identifier: GO:1902530
Synonyms: up regulation of protein linear polyubiquitination; up-regulation of protein linear polyubiquitination; upregulation of protein linear polyubiquitination
Parent terms: is a regulation of protein linear polyubiquitination; is a positive regulation of protein polyubiquitination
Regulates: positively regulates protein linear polyubiquitination
Aspect: biological process
Evidence codes: IEA electronic annotation

Genes annotated directly (2):
- BIRC8 (baculoviral IAP repeat containing 8): involved in, IEA
- PARK2 (parkin RBR E3 ubiquitin protein ligase): involved in, IEA
